nalorphine
Homo sapiens, DrugCentral

Targets (4):
- SIGMAR1 (sigma receptor chaperone 1): pIC50 7.32; membrane receptor
- OPRM1 (opioid receptor mu 1): pKi 9.72; gpcr
- OPRK1 (opioid receptor kappa 1): pKi 9.42; gpcr
- OPRD1 (opioid receptor delta 1): pKi 6.92; gpcr
